GO0071277 cellular response to calcium ion
Homo sapiens, miEAA, miRWalk GO mature

microRNAs (44):
hsa-miR-142-3p, hsa-miR-132-3p, hsa-miR-130b-3p, hsa-miR-30a-5p, hsa-miR-30a-3p, hsa-miR-199a-3p, hsa-miR-101-3p, hsa-miR-199a-5p, hsa-miR-186-5p, hsa-miR-30c-5p, hsa-miR-342-3p, hsa-miR-27a-3p, hsa-miR-149-5p, hsa-miR-663a, hsa-miR-215-5p, hsa-miR-224-5p, hsa-miR-192-5p, hsa-miR-124-3p, hsa-miR-193b-3p, hsa-miR-135a-5p, hsa-miR-21-5p, hsa-miR-10a-3p, hsa-miR-92a-3p, hsa-miR-1226-3p, hsa-miR-744-5p,
hsa-miR-335-5p, hsa-miR-505-3p, hsa-let-7c-5p, hsa-miR-29c-3p, hsa-miR-191-5p, hsa-miR-16-5p, hsa-miR-98-5p, hsa-miR-15a-5p, hsa-miR-26a-5p, hsa-miR-324-3p, hsa-miR-155-5p, hsa-miR-96-5p, hsa-let-7b-5p, hsa-miR-26b-5p, hsa-miR-93-5p, hsa-miR-378a-5p, hsa-miR-1-3p, hsa-miR-223-3p, hsa-miR-122-5p
